growth in exponential phase: delayed
Saccharomyces cerevisiae S288C, Saccharomyces Genome Database phenotype annotations

Growth in liquid culture during the exponential phase.

Child terms with annotated genes: growth in exponential phase: delayed (b-AP15) (1); growth in exponential phase: delayed (methyl methanesulfonate) (1)

Genes whose perturbation gives this phenotype (1):
- SND3 (Snd3p): null, classical genetics, prominent growth delay in media with various glucose concentrations PMID:33472077

Further genes annotated to more specific terms (2):
- NFI1 (SUMO ligase NFI1)
- RPT3 (proteasome regulatory particle base subunit RPT3)
